ROBO3 (Homo sapiens): relations recorded in MSigDB transcription factor motif sets

ROBO3 has its expression controlled by CRX; EBF2; FOXA1; GFI1; HNF1A; HOXA4; MAZ; MYOD1; OR5I1; PAX4; PBX1; PITX2; RFX1; SP1; STAT5A; TCF3; TLX2; VSX1.